# MP_HOLOPROSENCEPHALY

Organism: Mus musculus
Source: MSigDB 2026.2.Mm, Mammalian Phenotype Ontology

presence of a single forebrain hemisphere or lobe; often accompanied by a deficit in median facial development

Members (48):
Otx2, Tctn3, Dync2i1, Cdon, Katnb1, Tctn1, Zic2, Hic1, Ift172, Smad2, Disp1, Hhat, Fat1, Dctn5, Pibf1, Nodal, Prdm15, Lrp2, Dync2h1, Vax1, Ttbk2, Foxh1, Six3, Smo, Nosip,
Tmem67, Gas1, Twsg1, Stil, Chtop, Dhx35, Shh, Cep164, Rpgrip1l, Psph, Morc2a, Mks1, Col2a1, Wdr11, Tgif1, B9d1, Cc2d2a, Foxp4, Trappc10, Pign, Pgap1, Cripto, Crkl

Exact source: MP:0005157
